Relations of Homo sapiens GLA in MSigDB transcription factor motif sets, through Pathway Commons

GLA has its expression controlled by ARNT; ATP12A; CEBPD; GABPA; GABPB2; MAZ; MYC; PAX2; PAX4; RFX1; SP1; SREBF1; STAT1; XBP1.